FRMD4B (Homo sapiens): relations recorded in curated interaction databases

FRMD4B interacts with ABLIM1 (IntAct) [PMID 31585087]; AFDN (BioGRID) [PMID 33961781, 34079125]; ARGLU1 (IntAct) [PMID 30698747]; CYTH1 (BioGRID) [PMID 33961781]; CYTH3 (HPRD) [PMID 11445584]; GRM4 (IntAct) [PMID 31585087]; IFNA1 (IntAct) [PMID 31585087]; IFNA13 (IntAct) [PMID 31585087]; KIF2A (IntAct) [PMID 31585087]; RNF146 (BioGRID) [PMID 27521426]; RSPH1 (IntAct) [PMID 35914814]; XPO1 (BioGRID) [PMID 26673895].